# embryonic/larval cuticle

Organism: Drosophila melanogaster
Source: FlyBase phenotype annotations (phenotypic class, or the anatomical structure affected)
Further genes annotated only to more specific terms: 450

Cuticle of the late embryo or larva.

Genes whose perturbation gives this phenotype (81):
- Alas (Aminolevulinate synthase): Alas<unspecified> PMID:29306642
- alpha-Cat (alpha Catenin): α-Cat<2049> (embryonic stage) PMID:27831494; α-Cat<3> (embryonic stage) PMID:22266901; α-Cat<1> (embryonic stage) PMID:27831494; 4 more
- aop (anterior open): aop<SY4> (embryonic stage) PMID:30412049; aop<SY5> (embryonic stage) PMID:30412049; aop<1> PMID:25710168
- Apc2 (Adenomatous polyposis coli 2): Apc2<g10> (embryonic stage) PMID:22359584; Apc2<33> (embryonic stage) PMID:22359584; Apc2<g10> (embryonic stage) PMID:21486956; 3 more
- aPKC (atypical protein kinase C): aPKC<psu417> (germline clone, maternal effect) PMID:19789180; aPKC<psu141> (germline clone, maternal effect) PMID:19789180; aPKC<psu69> (germline clone, maternal effect) PMID:19789180; 2 more
- aqz (aaquetzalli): aqz<EY11495> PMID:29942698; aqz<3> PMID:29942698; aqz<CB03335> PMID:29942698; 3 more
- arm (armadillo): arm<F1α> (embryonic stage, maternal effect) PMID:25848770; arm<3> PMID:8698811; arm<043A01> (embryonic stage) PMID:22266901; 1 more
- arr (arrow): arr<2> (embryonic stage) PMID:25848770
- Atg1 (Autophagy-related 1): Atg1<Δ3D> (somatic clone) PMID:21151027
- baz (bazooka): baz<4> PMID:20368978
- bcd (bicoid): bcd<+t8> PMID:9118810; bcd<CRISPR> (larval stage) PMID:38167241
- botv (brother of tout-velu): botv<2R24> (embryonic stage, maternal effect) PMID:27636555; botv<IX.21> (embryonic stage, maternal effect) PMID:27636555; botv<423> (embryonic stage, maternal effect) PMID:27636555; 4 more
- bru1 (bruno 1): bru1<RRM3.UASp> (posterior) PMID:18388491; bru1<RRM2.UASp> (posterior) PMID:18388491
- chem (chem): chem<3> (embryonic stage, maternal effect) PMID:27920954; chem<4> (embryonic stage, maternal effect) PMID:27920954; chem<1> (embryonic stage, maternal effect) PMID:27920954; 6 more
- Col4a1 (Collagen type IV alpha 1): Col4a1<del.hs> (dorsal) PMID:28306099
- cora (coracle): cora<2> (embryonic stage) PMID:27920954
- crb (crumbs): crb<8F105> (embryonic stage) PMID:27920954; crb<11A22> (embryonic stage) PMID:31409654; crb<GX24w-> PMID:23390593
- CrebA (Cyclic-AMP response element binding protein A): CrebA<wR84> PMID:9006079; CrebA<wR83> PMID:9006079; CrebA<03576> PMID:9006079; 6 more
- cyst (cysts): cyst<1> (embryonic stage, maternal effect) PMID:31409654
- DAAM (Dishevelled Associated Activator of Morphogenesis): DAAM<Ex68> PMID:16469972
- dco (discs overgrown): dco<18> (dorsal) PMID:2016052
- Ddc (Dopa decarboxylase): Ddc<ts2> PMID:3106149
- dl (dorsal): dl<1> (maternal effect) PMID:18538389
- Dlip3 (Dorsal interacting protein 3): Dlip3<1> PMID:18538389
- dnc (dunce): Pde4<ΔpiR1> (embryonic stage, maternal effect) PMID:26257181
- dpp (decapentaplegic): dpp<H48> PMID:9006079
- dsh (dishevelled): dsh<3> (embryonic stage, maternal effect) PMID:25848770
- Egfr (Epidermal growth factor receptor): Egfr<1a15> PMID:23579691; Egfr<f2> PMID:23579691; Egfr<f1> (temperature conditional) PMID:23579691; 3 more
- en (engrailed): en<59> PMID:1782860
- Eogt (EGF-domain O-GlcNAc transferase): Eogt<Δ7.4> PMID:22158438
- Etf-QO (Electron transfer flavoprotein-ubiquinone oxidoreductase): Etf-QO<G65E> PMID:22580358; Etf-QO<S104F> PMID:22580358; Etf-QO<A68V> PMID:22580358
- ETH (Ecdysis triggering hormone): ETH<25b> PMID:11807040
- fai (faint): fai<unspecified>
- Fer1HCH (Ferritin 1 heavy chain homologue): Fer1HCH<00451> (embryonic stage) PMID:26192321; Fer1HCH<00451> (embryonic stage, germline clone) PMID:26192321
- Fer2LCH (Ferritin 2 light chain homologue): Fer2LCH<00035> (embryonic stage, germline clone) PMID:26192321; Fer2LCH<00035> (embryonic stage) PMID:26192321
- fog (folded gastrulation): fog<S4> (embryonic stage, maternal effect) PMID:28495958
- ftz-f1 (ftz transcription factor 1): ftz-f1<L308> PMID:22458773; ftz-f1<hs.PM> (heat sensitive) PMID:11060234
- fwe (flower): fwe<HP35545> (embryonic stage) PMID:28011160; fwe<EY08496> (embryonic stage) PMID:28011160
- gbb (glass bottom boat): gbb<1> PMID:10353905; gbb<3> PMID:10353905; gbb<2> PMID:10353905
- Ge-1 (Ge-1): Ge-1<Δ5> (germline clone) PMID:21655181
- grh (grainy head): grh<IM> PMID:21187384
- ich (ichor): ich<543> (embryonic stage) PMID:29309404; ich<206> (embryonic stage) PMID:29309404
- KdelR (KDEL receptor): KdelR<31Em2> (larval stage) PMID:24204897; KdelR<k00311> (larval stage) PMID:24204897
- kkv (krotzkopf verkehrt): kkv<483> (embryonic stage) PMID:29309404
- knk (knickkopf): knk<1> PMID:16339194; knk<2> PMID:16339194
- krz (kurtz): krz<S047819> (dorsal closure stage, germline clone, maternal effect) PMID:31325455
- lncRNA:acal (long non-coding RNA:acal): lncRNA:acal<4> PMID:25710168; lncRNA:acal<GS325ND3> PMID:25710168; lncRNA:acal<2> PMID:25710168; 3 more
- mam (mastermind): mam<37> PMID:8919747; mam<49> PMID:8919747; mam<IIIc-2> PMID:8919747; 35 more
- mir-10 (mir-10 stem loop): mir-10<UAS.cLa> (larval stage) PMID:22393361
- mmy (mummy): mmy<IL07> PMID:16368930; mmy<IK63> PMID:16368930; mmy<KG08617> PMID:16368930
- opa (odd paired): opa<rSS> PMID:21857973
- osy (oskyddad): osy<ΔMiM18> (first instar larval stage) PMID:31929524
- Pak3 (Pak3): Pak3<76A> PMID:20501591; Pak3<27A> PMID:20501591
- pan (pangolin): pan<13> PMID:9039917
- par-6 (par-6): par-6<Δ226> PMID:21750259; par-6<29VV> PMID:21750259
- pbl (pebble): pbl<3> (ventral) PMID:24198276
- phtm (phantom): phtm<FT59> PMID:24373956; phtm<FL99> PMID:24373956
- piwi (P-element induced wimpy testis): piwi<1> (embryonic stage, germline clone, maternal effect) PMID:20953170
- ple (pale): ple<unspecified> PMID:29306642
- pnr (pannier): pnr<VX6> PMID:11731463
- prd (paired): prd<8> PMID:7432496
- prg (piragua): prg<2> (embryonic stage) PMID:28011160; prg<3> (embryonic stage) PMID:28011160
- pyd (polychaetoid): pyd<B12> PMID:21508316
- raw (raw): raw<2> PMID:25710168
- Rho1 (Rho1): Rho1<72O> PMID:20368978; Rho1<72O> (ventral) PMID:24198276
- sas (stranded at second): sas<Antp73b> PMID:1339334; sas<11>; sas<796> PMID:1339334
- sdt (stardust): sdt<XP> PMID:18208331; sdt<P10> PMID:18208331; sdt<EH681> PMID:18208331
- Set8 (SET domain containing 8): Set8<20> PMID:16816412
- sgg (shaggy): sgg<M11> (embryonic stage) PMID:25848770
- sha (shavenoid): sha<1>
- shd (shade): shd<3> PMID:22458773
- Shmt (Serine hydroxymethyl transferase): Shmt<X238> (embryonic stage) PMID:28515048
- snu (snustorr): snu<98E> (first instar larval stage) PMID:31929524
- Tl (Toll): Tl<10b> PMID:14602676
- tsh (teashirt): tsh<8> PMID:15936749; tsh<8> PMID:9707400
- tsl (torso-like): tsl<Δ> (embryonic stage, maternal effect, ventral) PMID:28495958
- ttk (tramtrack): ttk<D2-50> PMID:17881489
- upd1 (unpaired 1): upd1<C43> PMID:3084105; upd1<M5> PMID:3084105; upd1<C43> PMID:28305337; 1 more
- wg (wingless): wg<l-12> PMID:9272961; wg<l-17> PMID:16226242; wg<l-17> PMID:9272961; 2 more
- yrt (yurt): yrt<75> (embryonic stage) PMID:30082297; yrt<3> (embryonic stage) PMID:27920954
- zip (zipper): zip<1> PMID:16890930

Identifier: FBbt:00004983
Synonyms: larval cuticle
Parent terms: is a cuticle; part of larval integumentary system
Child terms with annotated genes: larval dorsal hair (25); embryonic/first instar larval cuticle (365); second instar larval cuticle (1); third instar larval cuticle (2); denticle (63); denticle field (245)
